Organism: Pseudomonas aeruginosa PAO1
Source: Gene Ontology annotations
Aspect: molecular function
Evidence codes: IBA biological aspect of ancestor; IEA electronic annotation

Genes annotated directly (2):
- PA0608: enables, IEA; IBA
- PA2803 (hypothetical protein): enables, IEA; IBA

Genes annotated directly: enables, IBA (4):
PA2974, PA3172, PA5177, phnX

GO term: phosphoglycolate phosphatase activity
Catalysis of the reaction: 2-phosphoglycolate + H2O = glycolate + phosphate.
Identifier: GO:0008967
Parent terms: is a phosphatase activity
